# brain small vessel disease 6 with leukoencephalopathy

Organism: Mus musculus
Source: Alliance of Genome Resources disease annotations
Evidence codes: IEA electronic annotation

A brain small vessel disease characterized by central nervous system manifestations, including migraine, stroke, transient movement disorders, gait disturbance, and progressive cognitive decline that has material basis in heterozygous mutation in the CTSA gene on chromosome 20q13.

Associated genes (1):
- Ctsa (cathepsin A): implicated via orthology, IEA based on CTSA (Hsa)

Identifier: DOID:0061236
Synonyms: brain small vessel disease 6; BSVD6; CARASAL
Parent terms: is a autosomal dominant disease; is a brain small vessel disease
